# cerebellum development

Organism: Xenopus laevis
Source: Gene Ontology annotations
Aspect: biological process
Evidence codes: ISS sequence or structural similarity

The process whose specific outcome is the progression of the cerebellum over time, from its formation to the mature structure. The cerebellum is the portion of the brain in the back of the head between the cerebrum and the pons. In mice, the cerebellum controls balance for walking and standing, modulates the force and range of movement and is involved in the learning of motor skills.

Genes annotated directly (1):
- lhx1.L (LIM homeobox 1 L homeolog): acts upstream of or within, ISS

Further genes annotated to more specific terms (6):
clp1.L, agtpbp1.L, fzd4.S, sez6l.S, sez6l2.L, sez6l2.S

Identifier: GO:0021549
Parent terms: is a animal gross anatomical part developmental process; part of metencephalon development
Child terms with annotated genes: cerebellum morphogenesis (2); cerebellar cortex development (6); cerebellum vasculature morphogenesis (1)
